Organism: Homo sapiens
Source: Harmonizome dataset PFOCR Pathway Figure Associations 2024
Set type: pathway
Association: protein-pathway associations extracted from figures in published literature
Measurement: association by literature curation

Genes (11):
- BAD (BCL2 associated agonist of cell death)
- CRAT (carnitine O-acetyltransferase)
- CRK (CRK proto-oncogene, adaptor protein)
- EIF4E (eukaryotic translation initiation factor 4E)
- FYN (FYN proto-oncogene, Src family tyrosine kinase)
- GRB10 (growth factor receptor bound protein 10)
- GRB2 (growth factor receptor bound protein 2)
- PDE3B (phosphodiesterase 3B)
- PDK1 (pyruvate dehydrogenase kinase 1)
- PTEN (phosphatase and tensin homolog)
- VAMP2 (vesicle associated membrane protein 2)

Gene set: PMC2579334__F3
Dysregulation of Mitochondrial Dynamics and the Muscle Transcriptome in ICU Patients Suffering from Sepsis Induced Multiple Organ Failure (Pathway Figure Optical Character Recognition, )
Study: PMC2579334
Link: https://pfocr.wikipathways.org/figures/PMC2579334__F3.html
